# Carboxyamidotriazole

Organism: Homo sapiens
Source: DSigDB
Evidence: PubChem bioassay activity

Targets (9):
- HIF1A (hypoxia inducible factor 1 subunit alpha): Potency 3.1623 uM
- TDP1 (tyrosyl-DNA phosphodiesterase 1): Potency 4.6109 uM; Potency 16.3601 uM
- PRNP (prion protein (Kanno blood group))
- NR2F2 (nuclear receptor subfamily 2 group F member 2): IC50 9.206 uM
- CYP3A4 (cytochrome P450 family 3 subfamily A member 4): Potency 3.1623 uM
- PTGER2 (prostaglandin E receptor 2)
- NR2E3 (nuclear receptor subfamily 2 group E member 3)
- IDH1 (isocitrate dehydrogenase (NADP(+)) 1): Potency 9.2 uM
- GALR3 (galanin receptor 3): IC50 0.30314 uM; IC50 3.436 uM
